# actin cytoskeleton morphology: abnormal

Organism: Saccharomyces cerevisiae S288C
Source: Saccharomyces Genome Database phenotype annotations

The size, shape, or appearance of the actin cytoskeleton.

Genes whose perturbation gives this phenotype (166):
- AAN1: null, classical genetics, significant increase in actin cable abundance in null mutant compared to wt mother cells PMID:35577788
- ABP1 (Abp1p): overexpression, classical genetics, elevated temperature (37°C), actin cortical patches accumulate in mother cells suggesting delocalized assembly of patches PMID:3060468; null, classical genetics, prolongs the duration of phase I of actin cortical patch movement, increasing the median lifetime of PMID:18177206
- ACT1: conditional, classical genetics, elevated temperature (37°C), actin cables disappear and cortical actin patches become delocalized PMID:7744777; reduction of function, classical genetics PMID:22753406; reduction of function, classical genetics, K118M cables are fragmented and lack any dominant orientation, resulting in a meshwork PMID:22718764; 1 more
- ADY4: overexpression, classical genetics, see Table S7 for more details PMID:16455487
- AFI1: null, classical genetics, elevated temperature (34°C), delayed actin cortical patch polarization PMID:18397879
- AIM14: null, classical genetics, SC-galactose, enlarged cells with an increased number of cortical actin cables and increased dynamics during galac PMID:33671669
- AIM21: null, classical genetics, reduced numbers of actin cables PMID:29467252
- AIP1: unspecified, classical genetics PMID:16611742; null, classical genetics, modest reduction of actin cables; increase in cable density when treated with Arp2/3 complex inhibit PMID:31913750
- ARC15: null, classical genetics, aberrant structures form in place of actin patches PMID:10377407
- ARC18: null, classical genetics, actin patches fail to localize preferentially to growing buds PMID:19466415
- ARC19: null, classical genetics, aberrant structures form in place of actin patches PMID:10377407
- ARC35: null, classical genetics, aberrant structures form in place of actin patches PMID:10377407; conditional, classical genetics, permissive temperature (24°C), highly stained actin cables follow the cell cortex in both mother and daughter cells; actin patches  PMID:10749918
- ARC40: null, classical genetics, aberrant structures form in place of actin patches PMID:10377407
- ARF3: null, classical genetics, elevated temperature (34°C), reduced/delayed actin cortical patch polarization in small buds PMID:18397879
- ARG3: null, classical genetics, significant increase in actin cable abundance in null mutant compared to wt mother cells PMID:35577788
- ARP2: null, classical genetics, aberrant structures form in place of actin patches PMID:10377407; conditional, classical genetics, elevated temperature (37°C), grossly abnormal actin distribution; cortical actin patches distributed over entire mother-daughter  PMID:8698808
- ARP3 (actin-related protein 3): null, classical genetics, aberrant structures form in place of actin patches PMID:10377407; conditional, classical genetics, elevated temperature (37°C), rapid decrease in actin-cortical patch motility; accumulation of large aggregates and immobile cable PMID:9210376
- ARP6: null, classical genetics, slightly disorganized actin filaments PMID:12134085
- AVO1: repressible, classical genetics, glucose medium (repressing conditions), depolarized actin cytoskeleton PMID:12408816
- BAT1: null, classical genetics, significant increase in actin cable abundance in mother cells of the null mutant compared to wt PMID:35577788
- BEM1: conditional, classical genetics, elevated temperature (37°C), accumulation of cells with a unpolarized actin cytoskeleton PMID:11927541
- BEM2: null, classical genetics, defects in polarization of the actin cytoskeleton PMID:17914457
- BEM3 (GTPase-activating protein BEM3): overexpression, classical genetics, cells arrested in G1 phase due to depletion of cyclins, delayed actin polarization at bud emergence PMID:17914457; overexpression, classical genetics, cells arrested in G1 phase due to depletion of cyclins, increase in actin cytoskeleton polarization but cells unable to undergo bud emergence PMID:17914457
- BEM4: null, classical genetics, elevated temperature (37°C), abnormal distribution of actin patches throughout the cell cortex PMID:8754839
- BIL2: null, classical genetics, visible disorganization of actin cable networks with an increased number of cable segments in mother PMID:33634134; null, classical genetics, α-factor (100μM), increase in cable tortuosity (length/distance) and actin cable entangled during pheromone-induced ma PMID:38656798
- BMH2: overexpression, classical genetics PMID:10556507
- BNI1 (formin BNI1): null, classical genetics, alpha-factor, cortical actin patches are randomly distributed rather than concentrating at mating projection tips PMID:9082982; overexpression, classical genetics, alpha-factor, toxic to cells; aberrant cells display abundance of randomly distributed actin cables and cortical a PMID:9082982; activation, classical genetics, dense chaotic network of actin filaments; aberrant disorganized actin cables PMID:11740491; 2 more
- BNR1 (formin BNR1): null, classical genetics, fewer and thinner actin cables in the mother cell PMID:18957510; null, classical genetics PMID:23671312; null, classical genetics, actin cables are thinner than those in wt cell; increased cable extension rate PMID:32579428
- BSP1 (Bsp1p): overexpression, classical genetics, see Table S7 for more details PMID:16455487
- BUD31: null, classical genetics, disorganized actin cytoskeleton, randomly distributed actin patches, strong accumulation of thick ac PMID:15303280
- BUD6: null, homozygous diploid, few detectable actin cables; cortical actin patches found in some mother cells, especially those wit PMID:9247651; null, classical genetics, decreased quantity of thick actin cables in the mother cell PMID:18957510; null, classical genetics PMID:23671312; 2 more
- CAP1: null, classical genetics, mother cells have a severe deficit in actin cables and increased actin cortical patches; 1-10% conta PMID:1447293
- CAP2: null, classical genetics, mother cells have a severe deficit in actin cables and increased actin cortical patches; 1-10% conta PMID:1447293; null, classical genetics, modest reduction of actin cables; increase in cable density when treated with Arp2/3 complex inhibit PMID:31913750
- CAX4: null, classical genetics, defective actin organization PMID:9725829
- CBK1: null, classical genetics, alpha-factor, actin patches do not concentrate at the tips of growing projections, rather they are evenly distribu PMID:11259593; null, classical genetics, alpha-factor, decrease in the quantity of cells (~70%) with polarized actin cortical patches at the tip of the mat PMID:12972564
- CCT2: conditional, homozygous diploid, reduced temperature (14°C), abnormally small cortical actin patches; actin cables less prominent; polarized distribution of acti PMID:7916460
- CCT3: conditional, homozygous diploid, reduced temperature (14°C), abnormally small cortical actin patches; actin cables less prominent; polarized distribution of acti PMID:7916460
- CCT4: reduction of function, classical genetics, nonpermissive temperature (35°C), 4-fold increase in cortical actin structures that are delocalized over the surface of unbudded cells PMID:7916461; reduction of function, classical genetics, actin patches delocalized PMID:18272176
- CDC1: conditional, classical genetics, elevated temperature (37°C), actin polarity lost; actin patches become evenly distributed between mother and daughter, and cables PMID:11285273; conditional, classical genetics, elevated temperature (33.5°C), actin patch depolarization and loss of actin cables is due to an elevated Ca2+-dependent stress resp PMID:18332110
- CDC10: conditional, classical genetics, elevated temperature (34°C), highly disorganized actin cables with increased levels of actin cable segments and cable intersectio PMID:32579428
- CDC12: conditional, classical genetics, elevated temperature (37°C), Hof1p-containing contractile actin ring (CAR) is absent PMID:9864366
- CDC14: conditional, classical genetics, elevated temperature (37°C) | nocodazole block release, large decrease in mitotic actin ring formation PMID:26085509; overexpression, classical genetics, alpha-factor block release, increase in the percentage of cells forming actin rings from 20% to 42% but not the timing of ring f PMID:26085509
- CDC28: conditional, classical genetics, elevated temperature (37°C), actin cable length increased from 4.3 μm to 8.2 μm at the restrictive temperature, as cable length s PMID:34114567
- CDC42: conditional, classical genetics, elevated temperature (37°C), 80% of cells have a completely unpolarized actin cytoskeleton and 0% have a highly polarized actin c PMID:11706050
- CDC5 (polo kinase CDC5): overexpression, classical genetics, see Table S7 for more details PMID:16455487; conditional, classical genetics, elevated temperature (34.5°C) | alpha-factor block release, assembly of the contractile actin ring (CAR) is impaired PMID:16763112; repressible, classical genetics, alpha-factor block release, assembly of the contractile actin ring (CAR) is impaired PMID:16763112
- CDC50: null, classical genetics, intracellular localization of actin patches PMID:23097040
- CDH1: null, classical genetics, impaired disassembly of the contractile actin ring (CAR) during and after contraction PMID:19109423
- CHC1: repressible, classical genetics, large delocalized actin patches in 70% of mother cells; fewer actin patches at the mother-daughter n PMID:12181333
- CMD1: conditional, classical genetics PMID:8310294
- COF1: conditional, classical genetics, elevated temperature (37°C), cytoplasmic accumulation of thick aggregates of filamentous actin PMID:10231390; repressible, classical genetics, accumulation of filamentous actin aggregates PMID:10231390; conditional, classical genetics, elevated temperature (37°C) PMID:22553351; 1 more
- CRM1: conditional, classical genetics, permissive temperature (30°C), defect observed at both 30 deg C and 37 deg C PMID:17286805
- CTR1: overexpression, classical genetics, see Table S7 for more details PMID:16455487
- DBF2: null, classical genetics, excessive actin filament elaboration accompanied by elongated cell phenotype PMID:17167106
- DIT1: null, classical genetics, significant increase in actin cable abundance in null mutant compared to wt mother cells PMID:35577788
- DLD2: null, classical genetics, F-actin is clustered relative to wt cells PMID:15158445; overexpression, classical genetics, F-actin abundance is decreased PMID:15158445
- ECM25: null, classical genetics, slight but significant shortening of the lifespan of actin cortical patches relative to wt cells PMID:34010635
- EFB1: unspecified, classical genetics, loss of actin cables and patches PMID:19095653
- ENT2: overexpression, classical genetics, see Table S7 for more details PMID:16455487
- ERG6: overexpression, classical genetics, see Table S7 for more details PMID:16455487
- EXO84: overexpression, classical genetics, see Table S7 for more details PMID:16455487
- FKS1: conditional, classical genetics, elevated temperature (37°C), delocalized actin patches PMID:11574532; conditional, classical genetics, elevated temperature (37°C), actin cytoskeleton is depolarized PMID:20124029
- GAB1: repressible, classical genetics, accumulation of cofilin-decorated actin bars associated with the perinuclear ER PMID:15075373
- GCN5: null, classical genetics, disrupted actin polarization with consequent collapse of the mitochondrial network, in contrast to t PMID:40725162
- GEA2: overexpression, classical genetics, see Table S7 for more details PMID:16455487
- GID12: null, classical genetics, reduced quantity of actin patches and concomitant increase in the number of coat patches; altered dy PMID:32064787
- GIP4 (protein phosphatase regulator GIP4): overexpression, classical genetics, see Table S7 for more details PMID:16455487
- GLC7: conditional, classical genetics, elevated temperature (37°C), majority of cells contain large aberrant actin aggregates PMID:17898076
- GPI8: repressible, classical genetics, accumulation of cofilin-decorated actin bars associated with the perinuclear ER PMID:15075373
- GRX4: null, classical genetics, 40% of cells contain depolarized actin cytoskeleton PMID:20889785
- GVP36 (Gvp36p): null, classical genetics, fewer actin patches are localized to the bud than in wild type PMID:18156177
- HAC1: overexpression, classical genetics, see Table S7 for more details PMID:16455487
- HOF1: overexpression, classical genetics, F-actin aggregates were seen in the bud neck in a small number of cells after 15 hours; well organiz PMID:9864366; reduction of function, classical genetics, actin cables are misoriented and have aberrant structure PMID:24719456; null, classical genetics, dispersed, disorganized actin cables in mother cells; increased actin cable segments and cable inter PMID:30076201; 3 more
- HXT10: overexpression, classical genetics, see Table S7 for more details PMID:16455487
- HYM1: null, classical genetics, alpha-factor, decrease in the quantity of cells (~70%) with polarized actin cortical patches at the tip of the mat PMID:12972564
- HYP2: conditional, classical genetics, elevated temperature (37°C) | alpha-factor (10 ug/ml, 2 hr), actin cables fail to form in response to pheromone; similar phenotype observed with hyp2-3 allele PMID:24923804
- IDH1: null, classical genetics, significant increase in actin cable abundance in null mutant compared to wt mother cells PMID:35577788
- IQG1: overexpression, classical genetics, premature formation of the actin ring at the mother-bud neck PMID:9382845; repressible, classical genetics, extensive actin organization defects 6-9 hours after repression PMID:9382845; conditional, classical genetics, elevated temperature (37°C) | synchronized, isotropic actin distribution at and after the first attempt at cytokinesis; actomyosin ring fails to PMID:11082046; 6 more
- IXR1 (DNA-binding transcription repressor IXR1): null, classical genetics, significant increase in actin cable abundance in null mutant compared to wt mother cells PMID:35577788
- KAP120: null, classical genetics PMID:17286805
- KAP95 (karyopherin beta): unspecified, classical genetics PMID:17286805
- KEL1: null, classical genetics, actin cables are bent and are resistant to disassembly by Latrunculin A PMID:24828508
- KEL2: null, classical genetics, actin cables are bent and are resistant to disassembly by Latrunculin A PMID:24828508
- KIC1: null, classical genetics, alpha-factor, decrease in the quantity of cells (~70%) with polarized actin cortical patches at the tip of the mat PMID:12972564
- LAS1: overexpression, classical genetics, less ordered distribution and increase in number of actin cortical patches PMID:8582632
- LAS17: null, classical genetics, permissive temperature (23°C), actin filaments assemble into thick cables; actin cortical patches absent in bud PMID:9024694; overexpression, classical genetics, see Table S7 for more details PMID:16455487; unspecified, classical genetics, defect in the stabilization of the position of the actin patch; Sla1-mRFP takes longer to reach maxi PMID:23290554
- LDB17: null, classical genetics, reduced number and increased brightness of actin cortical patches, assessed with Abp1p-GFP PMID:19506040
- LSM6: null, classical genetics, significant increase in actin cable abundance in null mutant compared to wt mother cells PMID:35577788
- MDM20: null, classical genetics, actin cables extending to the base of the mother cell are absent; reduction of short faint cables th PMID:12808144
- MOB2 (Mob2p): null, classical genetics, alpha-factor, decrease in the quantity of cells (~70%) with polarized actin cortical patches at the tip of the mat PMID:12972564
- MPC2: overexpression, classical genetics, see Table S7 for more details PMID:16455487
- MPS1: overexpression, classical genetics, see Table S7 for more details PMID:16455487
- MSB4: overexpression, classical genetics, see Table S7 for more details PMID:16455487
- MSH6: null, classical genetics, significant increase in actin cable abundance in null mutant compared to wt mother cells PMID:35577788
- MSS4: conditional, classical genetics, elevated temperature (38°C), random distribution of actin cortical patches PMID:9624177; conditional, classical genetics, elevated temperature (37°C), unable to form actin cables; actin cortical patches randomly distributed PMID:9624178; repressible, classical genetics, depolarization of actin cortical patches in the bud PMID:30969890
- MYO1: null, classical genetics, Hof1p-containing contractile actin ring (CAR) is broken into pieces without undergoing contraction-l PMID:9864366
- MYO2: conditional, classical genetics, elevated temperature (35°C), significant decrease in actin cables PMID:30076201
- NAT3: null, classical genetics, visible actin cables are absent in 68.4% of mutant cells, with short, faint cables emanating from th PMID:12808144
- NUD1: overexpression, classical genetics, astral microtubules frequently detached from the spindle pole body PMID:11101520
- PAC10: null, classical genetics, increased proportion of cells exhibiting actin polarization defects PMID:16415341
- PEA2 (Pea2p): null, classical genetics, low pH (pH 3.0), actin depolarization delayed in response to low pH PMID:19633059
- PFY1: null, classical genetics, actin cortical patches are less polarized and are present in both mother cells and buds rather than  PMID:9720869; null, classical genetics, altered actin distribution PMID:2404021; null, classical genetics, null mutant displays a loss of actin cables and actin cortical patches are less polarized and distri PMID:11014808; 2 more
- PHO4: overexpression, classical genetics, see Table S7 for more details PMID:16455487
- PIG1: overexpression, classical genetics, see Table S7 for more details PMID:16455487
- PIK1: conditional, classical genetics, elevated temperature (37°C), depolarized actin cortical patches, and presence of aberrant actin bar structures PMID:10587649; conditional, classical genetics, elevated temperature (37°C), actin cortical patches disorganized in mother, actin cables absent in the bud PMID:15192110
- PKC1: null, classical genetics, elevated temperature (37°C), delocalized actin patches PMID:11574532
- PMP3: null, classical genetics, large actin polarization defect, based on the relative quantity of actin patches in the mother cell  PMID:25965669
- RCY1: null, classical genetics, intracellular localization of actin patches PMID:23097040
- RDI1: overexpression, classical genetics, increased actin patches in mother cells PMID:21171963
- RGD1: null, classical genetics, heat shock (37°C), decrease in the repolarization of actin patches during the adaptation to heat shock stress; increase PMID:33508381; reduction of function, classical genetics, heat shock (37°C), decrease in the repolarization of actin patches during the adaptation to heat shock stress; increase PMID:33508381
- RGP1: null, classical genetics, significant increase in actin cable abundance in null mutant compared to wt mother cells PMID:35577788
- RHO1: conditional, classical genetics, elevated temperature (37°C), arrest growth with a random actin distribution PMID:9811607; conditional, homozygous diploid, elevated temperature (37°C), cortical actin patches are concentrated in the periphery at budding sites or within buds PMID:8195291; conditional, classical genetics, elevated temperature (37°C), delocalized actin patches; specific to rho1A but not rho1B group mutants PMID:11574532; 1 more
- RHO3: conditional, classical genetics, reduced temperature (14°C), almost complete loss of cables and random distribution of cortical patches PMID:10588647; conditional, classical genetics, elevated temperature (37°C), similar results seen with the rho3-Ser228 (protein truncated after Ser228); cells are enlarged and r PMID:8852836; conditional, classical genetics, reduced temperature (15°C), cells are elongated and bent PMID:8852836; 1 more
- ROQ1: null, classical genetics, significant increase in actin cable abundance in null mutant compared to wt mother cells PMID:35577788
- RPL34A: null, classical genetics, significant increase in actin cable abundance in null mutant compared to wt mother cells PMID:35577788
- SAC1: conditional, classical genetics, reduced temperature (14°C), loss of actin cables, and actin cortical patches become randomly distributed PMID:2656401; null, classical genetics, reduced temperature (14°C), loss of actin cables, and actin cortical patches become randomly distributed PMID:2656401
- SAC6: null, classical genetics, actin patches fail to localize preferentially to growing buds PMID:19466415; conditional, classical genetics, elevated temperature (39°C), actin cables disappear within 30 min. PMID:27068241; conditional, classical genetics, permissive temperature (25°C), mild defect in actin cables assembly and stability, but cable movement is unaffected PMID:27068241
- SAC7 (GTPase-activating protein SAC7): null, homozygous diploid, reduced temperature (12°C), actin cables are missing; dots of actin staining are observed PMID:2183030
- SAG1: null, classical genetics, Delocalized actin patches, suggesting perturbation of actin polarization and polarized bud growth PMID:34575807
- SCD5: conditional, classical genetics, elevated temperature (37°C), F-actin patches depolarized to mother cells and thinner, disoriented cables in small and medium-budd PMID:12356757; conditional, classical genetics, elevated temperature (34°C), aberrant actin cortical patches depolarized to the mother cell, some larger than normal; fewer, thin PMID:12181333; conditional, classical genetics, elevated temperature (34°C), depolarized actin patches; thin, barely visible actin cables PMID:12956961
- SCP1: overexpression, classical genetics PMID:12868959
- SDA1: conditional, classical genetics, elevated temperature (37°C), actin cortical patches reduced at 5 and 7 hours, absent at 16 hours PMID:10704371; conditional, classical genetics, elevated temperature (37°C) | alpha-factor block release, delayed actin cortical patch localization in first cycle, redistribution absent in late second cycle PMID:10704371
- SEC15: conditional, classical genetics, elevated temperature (37°C) | alpha-factor, actin patches and cables fully delocalized PMID:19477927
- SET5: null, classical genetics, excessive actin filament elaboration accompanied by elongated cell phenotype PMID:17167106
- SHP1: null, classical genetics, excessive actin filament elaboration accompanied by elongated cell phenotype PMID:17167106
- SIT4: conditional, classical genetics, elevated temperature (37°C), actin depolarization defect PMID:18357452; conditional, classical genetics, permissive temperature (25°C), actin depolarization defect PMID:18357452
- SIW14: null, classical genetics, stationary phase, single abnormal actin clump present in >95% of stationary phase cells PMID:15020461
- SLA1 (cytoskeletal protein-binding protein SLA1): null, homozygous diploid, elevated temperature (37°C), cortical actin structures are delocalized and increased cell death; ~5-10% have defects in actin org PMID:8335689; null, homozygous diploid, permissive temperature (20°C), punctate pattern is missing, and fewer larger chunks of actin can be seen; filaments are properly po PMID:8335689; null, homozygous diploid, fewer action cortical patches; remaining patches are larger and less polarized PMID:10198057
- SLA2: null, homozygous diploid, permissive temperature (20°C), delocalized cortical actin patches and increased number of cortical structures; actin cables present PMID:8335689
- SLM1: conditional, classical genetics, elevated temperature (37°C), decreased actin polarization PMID:21119626
- SLM2: overexpression, classical genetics, see Table S7 for more details PMID:16455487
- SMY1: null, classical genetics, actin cables are abnormally long and have a way appearance; initial cable extension rate is increase PMID:34114567
- SNC1: overexpression, classical genetics, see Table S7 for more details PMID:16455487
- SNF7: overexpression, classical genetics, see Table S7 for more details PMID:16455487
- SNO4 (glutathione-independent methylglyoxalase family protein): null, classical genetics, significant increase in actin cable abundance in null mutant compared to wt mother cells PMID:35577788
- SNQ2: overexpression, classical genetics, see Table S7 for more details PMID:16455487
- SOL4: overexpression, classical genetics, see Table S7 for more details PMID:16455487
- SPA2: null, classical genetics, low pH (pH 3.0), actin depolarization delayed in response to low pH PMID:19633059
- SRP1: unspecified, classical genetics PMID:17286805
- SRV2: null, classical genetics, Most cells have either almost no actin cables or no actin cables and depolarized patches PMID:23135996
- SSK1: null, classical genetics, low pH (pH 3.0), actin depolarization delayed in response to low pH PMID:19633059
- STT4 (1-phosphatidylinositol 4-kinase STT4): conditional, classical genetics, elevated temperature (37°C), depolarized actin cortical patches PMID:10930462
- SWF1: null, classical genetics PMID:18701706; null, classical genetics, significant increase in actin cable abundance in null mutant compared to wt mother cells PMID:35577788
- TAF14: null, homozygous diploid, elevated temperature (37°C), delocalized cortical actin patches PMID:7949419
- TAO3: null, classical genetics, alpha-factor, decrease in the quantity of cells (~70%) with polarized actin cortical patches at the tip of the mat PMID:12972564
- TCP1: conditional, classical genetics, reduced temperature (15°C), disorganized fine actin cables and cortical actin patches 2 hours post shift PMID:7865875; conditional, classical genetics, elevated temperature (37°C), minor defect with some disorganization of actin fine cables in mother cells 2 hours post shift; inte PMID:7865875; conditional, classical genetics, reduced temperature (15°C), intensely staining actin cables instead of normal patches, and short disorganized actin filaments 15 PMID:7865875
- TEF1: overexpression, classical genetics, actin is distributed along the length of buds rather than at the tips PMID:11290701
- TEF2 (translation elongation factor EF-1 alpha): overexpression, classical genetics, actin is distributed along the length of buds rather than at the tips PMID:11290701
- TPK1: overexpression, classical genetics, see Table S7 for more details PMID:16455487
- TPK2: overexpression, classical genetics, see Table S7 for more details PMID:16455487
- TPM1: null, classical genetics, cells lack detectable actin cables PMID:9864365; null, classical genetics, majority of cells have no actin cables and depolarized patches PMID:23135996; null, classical genetics, most cells have almost no visible actin cables PMID:29467252; 2 more
- TSC11: conditional, classical genetics, elevated temperature (37°C), altered actin distribution PMID:15809876
- TSR2: overexpression, classical genetics, see Table S7 for more details PMID:16455487
- TUS1: reduction of function, classical genetics, telophase arrested, assembly of the contractile actin ring (CAR) is impaired PMID:16763112
- TWF1: reduction of function, classical genetics, increased actin depolymerization PMID:26458246
- UAF30 (Uaf30p): null, classical genetics, excessive actin filament elaboration accompanied by elongated cell phenotype PMID:17167106
- VMS1: null, classical genetics, excessive actin filament elaboration accompanied by elongated cell phenotype PMID:17167106
- VPS1: null, classical genetics, cytoplasmic actin cables are either lacking or fragmented PMID:20189679
- VPS52: null, classical genetics, actin cables are randomly positioned PMID:16787937
- WHI2: null, classical genetics, accumulates cytoplasmic aggregates of filamentous actin during the diauxic shift and beyond (24-48 h PMID:19208759
- YDL129W: overexpression, classical genetics, see Table S7 for more details PMID:16455487
- YEL1: null, classical genetics, elevated temperature (34°C), reduced/delayed actin cortical patch polarization in small buds PMID:18397879
- YHP1: overexpression, classical genetics, see Table S7 for more details PMID:16455487
- YHR022C: null, classical genetics, significant increase in actin cable abundance in null mutant compared to wt mother cells PMID:35577788
- YPT1 (Rab family GTPase YPT1): conditional, classical genetics, reduced temperature (14°C), budded cell asymmetry is lost PMID:3302675
- YSC84: null, classical genetics, actin cortical patch lifetime and extent of inward movement are both reduced PMID:19158382
- ZDS1: overexpression, classical genetics, actin cortical patches are randomly distributed PMID:8816439

Further genes annotated to more specific terms (4):
- MTL1 (Mtl1p)
- PHO85 (cyclin-dependent serine/threonine-protein kinase PHO85)
- RVS167 (amphiphysin)
- SSK2 (mitogen-activated protein kinase kinase kinase SSK2)

Child terms with annotated genes: actin cytoskeleton morphology: abnormal (nocodazole) (1); actin cytoskeleton morphology: abnormal (sodium chloride) (3); actin cytoskeleton morphology: abnormal (1,1'-azobis(N,N-dimethylformamide)) (1); actin cytoskeleton morphology: abnormal (hydroxyurea) (2); actin cytoskeleton morphology: abnormal (latrunculin A) (1)
